Organism: Homo sapiens
Source: Gene Ontology annotations
Aspect: biological process
Evidence codes: IEA electronic annotation; IMP mutant phenotype; ISS sequence or structural similarity; NAS non-traceable author statement

Genes annotated directly (7):
- DRD4 (dopamine receptor D4): involved in, NAS PMID:12860355
- MAPK8IP2 (mitogen-activated protein kinase 8 interacting protein 2): involved in, ISS; IEA
- HTR2C (5-hydroxytryptamine receptor 2C): involved in, ISS; IEA
- MDK (midkine): involved in, IEA
- HTR1A (5-hydroxytryptamine receptor 1A): involved in, ISS; IEA
- DEAF1 (DEAF1 transcription factor): involved in, IEA
- ATP1A2 (ATPase Na+/K+ transporting subunit alpha 2): acts upstream of or within, ISS (occurs in adult organism)

Shown not to apply (1):
- GRM7 (glutamate metabotropic receptor 7): involved in, IMP PMID:17167337

GO term: behavioral fear response
An acute behavioral change resulting from a perceived external threat.
Identifier: GO:0001662
Synonyms: behavioural fear response
Parent terms: is a behavioral defense response; is a fear response
